GO0051898 negative regulation of protein kinase b signaling cascade
Mus musculus, miEAA, miRWalk GO mature

microRNAs (33):
mmu-let-7b-5p, mmu-let-7d-5p, mmu-miR-124-3p, mmu-miR-133a-3p, mmu-miR-145a-5p, mmu-miR-15a-5p, mmu-miR-17-5p, mmu-miR-181a-5p, mmu-miR-18a-5p, mmu-miR-195a-5p, mmu-miR-199a-5p, mmu-miR-19b-3p, mmu-miR-1a-3p, mmu-miR-205-5p, mmu-miR-20a-5p, mmu-miR-214-3p, mmu-miR-216a-5p, mmu-miR-217-5p, mmu-miR-21a-5p, mmu-miR-223-3p, mmu-miR-26a-5p, mmu-miR-30e-5p, mmu-miR-324-3p, mmu-miR-340-5p, mmu-miR-34a-5p,
mmu-miR-362-5p, mmu-miR-425-5p, mmu-miR-449a-5p, mmu-miR-486a-5p, mmu-miR-758-3p, mmu-miR-7b-5p, mmu-miR-9-5p, mmu-miR-93-5p
